Organism: Homo sapiens
Source: Harmonizome dataset COMPARTMENTS Text-mining Protein Localization Evidence Scores
Set type: cellular component
Association: protein-cellular component associations from automated text-mining of biomedical literature
Measurement: association by text-mining

Genes (771):
LCT, ANPEP, ALPP, ALPG, ALPL, SI, LAP3, TREH, PTH, DPP4, SLC34A1, SLC2A2, MEP1B, MEP1A, GGT1, DNAH8, NHERF1, FGF23, SLC34A2, PDZK1, CNTNAP1, SLC5A1, MME, CRY1, ALPI,
SLC9A3, MGAM, SLC46A1, SLC6A19, LRP2, SLC34A3, DPEP1, SLC20A2, NPC1L1, CBLIF, SLC3A1, SLC15A1, TMPRSS15, SLC36A1, ACE, NHERF2, SLC10A2, SLC47A1, CUBN, CALM3, CALM1, CALM2, GPR148, NFASC, MARCHF7,
SLC1A5, ENPEP, SLC11A2, CYBRD1, SLC26A3, MAG, INS, SLC2A5, GUCY2C, SLC26A6, SLC60A2, NT5E, GANAB, PLA2G1B, MMEL1, SLC6A7, GGT6, EZR, GGT7, GGTLC1, GGT5, ACHE, XPNPEP3, NPR1, RHO,
PHEX, SLC22A8, S100G, ALB, DPEP3, DPEP2, CNTN2, SLC26A2, ABCC2, RAB8A, XPNPEP2, KCNA2, TF, FABP6, GANC, ENGASE, ABCG8, TAP1, PNLIP, FOLR1, KCNA1, FOLR2, SLC5A2, PLB1, LTF,
KEL, SLC28A2, ANK3, SLC39A10, ABCB1, ABCG5, SLC17A3, NPEPPS, SLC47A2, SLC5A11, RBSN, ABCC4, C1QTNF5, HEPH, CFTR, NPPA, ANK1, CSN1S1, SLC6A20, SLC17A4, ITLN1, FTH1, SLC5A10, SCGB2A1, FTL,
PKD2, MYO1A, SLC5A9, AQP7, EMP1, ENPP7, BBS5, CAT, SCARB1, LPO, NHERF4, GGH, AQP1, BIN2, SLC28A1, CYP27B1, NBL1, GGT2P, SLC26A4, CEL, REN, SLC40A1, SLC22A12, IFT20, SLC19A1,
DMAC2L, FRMPD1, FYRD1, MGP, GLS2, SLC7A9, AGAP2, LGALS4, CALCA, CEP290, GLDN, ADCY2, SLC51A, TRPV6, SLC2A7, GLS, PRX, MBP, BBS12, LPIN3, SHF, ATP11A, SLCO4A1, PLAC1, AGT,
SLC9A2, TOB1, ST8SIA2, MUC3A, SLC5A4, GPX5, ACE2, SLCO1C1, PYY, GPX4, SLC22A6, SLC4A11, ASAH2, TCN1, KNG1, IFT52, SMO, GPX1, SOD2, GAA, ABCC3, SLC38A5, LALBA, SLC9A9, SLC17A1,
UGT8, LEAP2, SLC6A18, MSN, XPNPEP1, CDK20, G6PD, FBP1, PTHLH, CRISP1, ACP3, SLC22A1, CBL, UBQLN3, FADS1, GPM6A, ASL, B9D1, GCG, ACTG1, UNC119B, SMPD1, ARL13B, TRAPPC3, ARL6,
B2M, ANXA2, BBS7, SLC9A1, TCTN1, CCK, SLC9A5, PLS1, SLC9A8, CDC42, INMT, TNFSF13B, IGF1, SLC38A1, ATP12A, RDX, ATP4A, MCHR1, TBC1D32, PCMT1, SLC29A1, TRPV5, TMEM231, CALB1, AQP9,
NRCAM, FUT2, OAZ1, VIPR2, ICMT, TPRKB, STON1, UNC119, SLC16A5, SLC29A2, ITGA2, IGBP1, CC2D2A, NAALADL1, RAC1, SLC1A1, GSR, MADD, TAC1, SYP, TUBA1A, SLC9A6, LMBR1L, SLC22A3, GSTA3,
ACTB, GSTA4, GSTA2, OMG, SLC5A6, GSTA1, RILPL1, SSTR3, ENTPD8, TFRC, FGD1, INA, SLC6A2, KCNAB2, DCP1B, RAC3, SRA1, MEPE, TCTN2, NTN3, ABCG2, ADAMTSL1, TBC1D24, SLC22A13, MUC4,
NCAM1, COA8, KL, SRC, NTS, HES1, INSR, SLC13A1, WDFY1, SLC16A6, ADO, WTIP, CLPS, EIF3A, ODC1, SNED1, NECTIN3, ARF4, ANO2, LIPF, ENTPD3, GOT2, CYLD, LPCAT3, CDX2,
PDZK1IP1, GSS, LYZ, CADM2, SLC27A4, SLC26A7, PITRM1, NTN1, BBS1, MDH2, ARL3, NAALAD2, S100A5, ENTPD2, SLCO2B1, NPS, MDH1, G6PC1, ICAM5, STRBP, SLC22A10, TGS1, HFE, SLC26A1, INCA1,
CA2, AKT1, SNX10, SCP2, BBS10, ZFYVE27, IP6K2, PPM1K, CES1, CRY2, ALS2, NRG1, TRAPPC8, SCN8A, ASAP1, BBS2, SNHG12, ACOT7, CTTN, EPB41, ATP2B2, GUCY2D, RCVRN, PLEK, CNTN4,
ANK2, TRPV1, CADM4, SPTBN4, BCHE, NPR2, KCNC1, GJB1, DACT2, KCNA5, GUCA1B, ATP8A2, SCN10A, ROM1, MIR27B, PCSK1N, NTNG2, RGS9, RGS9BP, ABCC11, ATP6AP1, GJC3, GAP43, L1CAM, S100A1,
GRIK2, PDC, KCNC2, FN1, GRM1, CDH23, NALF2, PAK1, SOD1, CCNF, MCF2, ESCO2, CD1C, TP63, SYT2, HCN3, CLDN11, VAV2, P2RX1, PRPH2, B3GAT1, PKN1, ELMO3, TNC, CRK,
ERBB3, CADM3, MYO7A, PLIN4, GNB5, TRPA1, DHH, THY1, PARD3, LSAMP, MYO1D, TFPT, SLC12A6, NGFR, CNTNAP2, SCN3A, DOLK, ARF6, SRSF9, PNPLA2, TIAL1, SYN1, MPZ, CNP, ALDH2,
NGF, SPRY2, S100B, STX1A, GAN, PMP22, MAP1B, CACNA1A, GRB2, AKR1B1, AMPH, CXCL12, PXN, SPATA13, MERTK, FSCN1, PTPN20, RTN4, NCKIPSD, GRK1, ABCA4, MCHR2, RILPL2, GOLGB1, USO1,
NMNAT1, SASH1, AANAT, HTR6, SPRY1, DYNC2I2, HTR7, STK38L, PRSS21, SWAP70, CLMP, ITGB1BP1, SEPTIN2, CYTH4, TMEM216, VCL, MTMR9, TIAM1, IQGAP1, BBS4, FGD5, GCA, RP2, BBS9, ARHGAP35,
CDC42EP2, DAPP1, SCARB2, DOCK1, PAK2, EVC2, ARHGEF7, AP1M2, CAPN2, CD36, AP2M1, CEP131, CKAP4, RAC2, CAND2, DCC, NEXN, ATXN2, HYDIN, HSP90AA1, EPB41L2, PLCD1, ACKR1, B4GALNT1, MAPT,
MYO18A, DNAH9, TPR, MAP3K13, CDH2, IGF2R, DAG1, GBP5, PNPLA6, IFT140, VAMP2, ARHGAP24, ELMO2, NDUFB11, VCAN, IFT46, IQGAP2, PLCG1, PARD3B, ARHGEF5, PARVB, PARVG, LAMP2, EPS8, SSX2IP,
NPHP3, FLNA, NRG4, EVC, PLEK2, SHH, MYO6, FDFT1, SPTLC2, GMFG, RHOQ, GIT1, MCF2L, TESC, HACE1, CALD1, ASAP3, CYTH1, MTMR6, TMEM67, AIF1, TTC8, JUN, LGALS2, MAP3K12,
CPVL, FHOD1, VAV1, SLC2A6, EGFR, CDC42EP4, ACAP2, HSD17B2, SPRR1A, ARHGDIA, KIF3A, CEP164, CTRB2, ARHGAP1, RPGRIP1, CDC42EP5, TLR4, RECK, GAS7, PLS3, PLEKHA2, VAV3, NOX3, TRIP11, AKAP11,
LAYN, MKS1, IFT172, INPP4B, ROCK2, PDE1A, BCAR1, PLEKHG6, CD2AP, PLD2, CYTH2, ARHGAP22, GRAP2, RASGRP2, PAG1, DNAJB6, MLPH, CTRB1, BTK, MAP3K10, ARF5, HSD17B1, VTA1, EPHB4, SPHK1,
MOGS, MBTPS1, INPP5A, SLC2A9, SNX18, HSD11B1, RUFY1, SNX33, PPP3R2, LAMP1, ARL2, CRIP1, TWF2, PRSS58, TESK1, WNK4, RAP2B, INVS, SAR1A, CRYAB, ARF3, SLC24A1, SSTR5, RAB1B, ASB2,
ARHGAP31, CAVIN2, SNRNP40, GLI1, BCAR3, CACNA1B, STAM, DYNC2H1, RAB10, MYO10, RABEP1, ACAP1, VPS72, MICALL2, ADGRE2, SYNJ2, NISCH, ARHGAP18, CNTN1, MAP2K3, STARD13, ADAP1, EXOC6, CDKN2A, RAB5C,
IRF6, FMN1, PTK6, ASPM, PAK3, PDE9A, SLC30A4, PSD, CPM, SRRM2, WNK1, SH3KBP1, IFT122, LIMA1, RPGR, CDK4, SH3PXD2B, MAP4K1, PTPN12, HOXC8, EFNB2, RAB5B, NOX1, PFN1, ARHGAP5,
ARF1, CDK5, MYO1E, ELMO1, ELP1, IFT88, CORO1C, MYO1C, VILL, GLUL, MARCKS, CCNG2, SDF4, PKD1, BMX, AMY2A, TPM1, NAT8, TRAF4, CSF1, THBS1, FYN, ATP8A1, SLC4A5, HRAS,
SLC10A1, PHF12, AGTR1, RAB5A, CLTRN, ATP2B1, IP6K1, KRIT1, NBPF8, STC1, WAS, PEMT, ACTR3, EVPL, PACSIN2, LTBP3, CTNNA3, RND2, AKT2, STX3, MUC2, ARPC2, MUC12, IDH2, CXCL8,
SH2B3, SLC13A2, STARD5, LTBP2, RAB34, UMOD, SPN, ARHGEF2, ZMPSTE24, SLC19A3, VDR, GLI2, GSK3A, MUC17, KIF1A, SNX5, MVK, GRIK4, DECR1, OPN4, SLCO4C1

Gene set: cell projection membrane
The portion of the plasma membrane surrounding a cell surface projection. (Gene Ontology, GO_0031253)
